mmu-miR-218-1-3p
Mus musculus, DIANA-TarBase v9

Targets supported by HITS-CLIP (2):
Crem Ldlr
